Organism: Mus musculus
Source: singleCellBase
Tissue: Multiple tissues

Markers, PMID 32949498 (8):
- Atp1a1 (ATPase, Na+/K+ transporting, alpha 1 polypeptide)
- Kng2 (kininogen 2)
- Lrp2 (low density lipoprotein receptor-related protein 2)
- Ppp1r1a (protein phosphatase 1, regulatory inhibitor subunit 1A)
- Slc12a1 (solute carrier family 12, member 1)
- Spp2 (secreted phosphoprotein 2)
- Umod (uromodulin)
- Wfdc15b (WAP four-disulfide core domain 15B)

Cell type: Distal tubule cells, Multiple tissues
Papers: Generation of a p16 Reporter Mouse and Its Use to Characterize and Target p16 high Cells In Vivo
